Organism: Homo sapiens
Source: ChEA3 tissue library, endocrine glands
Content: genes co-expressed with the factor in samples of this tissue

Co-expressed genes (300):
MYEOV, CSN1S1, MAGEB1, IL13RA2, HAUS6P2, OR4Q1P, MMP3, MMP1, COLEC10, SPANXD, SPANXC, CSN3, LVRN, SPANXB1, ARL14EPL, NLRP10, STATH, AC171558.2, FOXL1, AC171558.3, RP11-341G5.2, MMP13, RP11-697E23.1, CTD-2287O16.3, DDX43P1,
TARDBPP1, OR11J2P, RP11-193H5.2, DKK3, RP11-294C11.7, SGCZ, AMTN, OR11J5P, CTD-2083E4.5, RP11-78F17.3, SERPINB7, RP11-294C11.8, CLDN14, CPA4, CCDC144NL, RP11-95M15.2, ALX1, TFF2, SPANXA1, SPANXA2, LONRF2P1, TP53TG5, AC093616.4, C11orf87, RP11-294C11.1,
DKK1, NAA11, KRT34, AC005336.4, OR4H6P, PLPP4, NCOA3, NF1P6, RAB3B, RPL18AP3, CENPIP1, RNASEH1P1, RP11-618P13.1, CTAG2, RP11-294C11.3, OR11H3P, MAGEC3, CTD-2010I16.1, UBE2V1P12, GOLGA2P11, CYP4F11, RP11-496I2.5, KLF7P1, OR51B2, XAGE1B,
OR51J1, PHF2P2, HTN3, CDH13, PALM2AKAP2, UGT1A10, NR1D1, NIPAL4, CEBPB, SPATA16, SOX5P1, POTEM, LINC00431, ADORA2B, H1-6, SPATA31C2, OR51A10P, DNMT3B, ST13P12, RPS19P6, RP11-345K9.3, NAP1L4P1, RP11-299H22.4, PLCZ1, UNC5D,
RP11-299H22.3, PTGES3P5, RP11-170N16.2, IL12A, OR51K1P, CYP4A22, WSCD1, MAGEB2, ANKRD50, OR52D1, CDCP1, RND3, AC073109.2, TIMP2, IGHV1OR15-6, RP11-460B17.1, SNX19P2, RP5-1049G16.4, COL7A1, XAGE1A, AC139712.2, PRPF19P1, CEACAMP10, HMGA1P1, TNRC18P1,
AC091813.2, CCT5P1, PYDC2, RP11-294C11.11, OR4N4, RP11-983G14.5, OR51I1, AC171558.1, SLC6A15, OR51M1, CEP295NL, RP11-566K19.8, CTD-2533G20.1, ZNF299P, OR4F15, DNAAF11P1, GULP1, PSG6, FOXC2, ANKRD33, AC133644.3, RPS3P2, MID1, GTF2IP3, TSC22D2,
AC004231.7, ANKRD20A7P, NBPF21P, MSANTD2P1, CBLIF, KLF7, PSG11, LA16C-60H5.7, RPL7P18, MPP3, VTA1P2, DKKL1P1, LYPD6, GJC1, RP11-526D8.7, MAPKAPK5P1, OR51B4, RPSAP52, RMND5A, CSF2, IL20, ZNF335, RP11-551G24.2, CSN2, RP11-781M16.1,
RPS20P15, OR51B8P, ANKRD30BP1, SETP6, RP11-81B23.1, KRT79, AL356585.1, AL356585.2, PSG7, RNASEH1P2, RASSF8, TRIML2, TMCC1P1, ACTR3BP4, RP11-651J20.1, KLHL21, CEACAMP6, BACH1, CSAG3, USP24P1, ACTBL2, TEKT4, CNOT6LP1, RP11-252I13.1, DOK5,
PDE7B, ULBP2, RP11-294C11.9, TENT4A, RPP40P1, SPRY4, ZNF296, RP11-288C17.1, RP11-456J20.1, RP11-344E13.1, NLRP3P1, OR51B3P, TRIML1, AJAP1, SERTAD2, PSG3, WTAPP1, MCTP1, SLFNL1, TEX13B, RPS8P10, RFPL4A, OR4F14P, TOX2, GTF2IP6,
RP11-472E5.3, GABRQ, HSP90B3P, TMEM132A, ZBTB43, SLC17A9, CYCSP38, ODAD2, OR4G4P, COL12A1, ADAM20P3, RP11-278I4.1, IRS2, PTPRR, RP11-294C11.10, TMED7-TICAM2, LITAF, S1PR3, AC104389.31, RP11-713C19.1, PATL1, SNX18P4, ANO3, UCN2, TMPRSS11F,
HNRNPA3P9, MAFG, CDK5R1, AL109923.1, CXCL8, BNC1, ANGPTL2, HIVEP1, RNF103, SLCO4A1, BCLAF1P1, IL24, CEACAMP8, VENTXP3, TGIF2-RAB5IF, NF1P2, RP1-21O18.3, IQCJ-SCHIP1, EPG5, PPP4R4, MYOCD, C12orf56, AC068491.3, MRPL45P1, TPD52L3,
OR51B5, GRAMD4P2, FGF2, EPHA2, ADAMTS6, EIF3FP1, NGF, BCL2A1, GDNF, GNPDA1, NF1P11, ZNF280A, RP11-566K19.11, HNRNPA1P71, GLI3, UBTD2, RP11-200A13.1, RP11-983G14.2, E2F7, AC009303.3, INSYN2B, OR4N3P, SYS1, SPMIP9, FKBP15

Transcription factor: LHX1 (LIM homeobox 1)
